# Folliculitis

Organism: Homo sapiens
Source: Harmonizome dataset DISEASES Text-mining Gene-Disease Association Evidence Scores 2025
Set type: disease
Association: gene-disease associations from automated text-mining of biomedical literature
Measurement: association by text-mining

Genes (253):
IL10RB, IL10RA, CD4, TNF, LPP, FLG, FLG2, IL17A, IL10, IL31, IL1B, CD8A, IFNG, IL22, IL4, CD1E, JAK1, IL6, CD1A, CD1B, IL1A, EGFR, CD1C, IL13, CD1D,
CRP, DEFB4A, AHR, TYK2, IL36RN, IL5, PSTPIP1, TNFAIP3, CAMP, CXCL8, IL36R, IL2, IFNA1, DOCK8, DSG1, RNASE7, CARD9, IVL, STAT3, DEFB4B, IL17F, TLR2, DEFB103A, NOD2, IL17RA,
CLEC6A, MEFV, JAK3, CCL11, IL26, TSLP, TTC7A, STAT1, MVK, CARD14, CLEC7A, TGFB1, CCL26, DCD, PDE4A, CLEC4E, S100A7, ELN, TRAF3IP2, COL17A1, ADA2, NLRP3, IL4R, DCLRE1A, FOXP3,
CSF3, IL18, TCHH, BRAF, HLA-B, CSF2, POMC, JAK2, SPINK5, GJB2, FGF7, TAC1, CCL17, TNFRSF8, DST, PIK3C2A, LPIN2, KLRC4, DSG3, CD68, IL23R, ALB, IFNA17, IL33, IL12RB2,
IFNA5, IFNA7, IFNA13, LRBA, IL17RC, IFNA16, IFNA2, IFNA14, IFNA21, IFNA10, IFNA8, IFNA6, IFNA4, IRAK4, ZNF341, GPT, PTGDR2, CTLA4, IL1RN, IL3, OR2AT4, CD207, NFKB1, NCSTN, ICAM1,
FN1, NLRC4, KRT10, IL12RB1, SETBP1, DEFB1, IL31RA, ERAP1, EGF, IL17RE, KIT, WAS, CXCL10, MPO, IL23A, NLRP12, IL1R1, KLK5, HRNR, FGF5, KRT15, CASP1, CD34, PSENEN, TLR4,
CCR6, OTULIN, IKBKG, CCL20, FGF10, IGF1, IL17C, AIRE, CDSN, CCRL2, EDA2R, FGF18, ENPP3, TNFRSF1A, NCF4, FGF22, MAGEE2, BTK, IL25, CCL5, CD79A, PLCG2, FGF3, FGF6, FGF16,
PRF1, FGF20, FGF9, FGF17, FGF8, FGF4, CXCL1, CCR3, NCF2, FGF2, CD7, MTOR, IL2RA, INS, TGFB3, MYD88, GNLY, OVOL1, IFNL1, AKT1, CXCR3, CYBB, ITGAX, CD19, ERBB2,
KRT17, ATP12A, DSC1, NELFCD, KLRK1, NCAM1, PGM3, IL15, STAT4, SYK, ATP4A, KRT75, NR4A1, IL9, SRD5A2, AGR3, CCL2, AP1S3, ERVW-1, KRT79, XIAP, NCF1, CYP51A1, PRTN3, ADAM17,
APH1B, STAT6, HSPD1, MMP1, SCNN1G, ERVFRD-1, ERV3-1, RBCK1, NLRP1, ELANE, DCLRE1C, CD5, CARMIL2, GZMB, ZNF7, IL2RG, CXCL9, PIK3CD, KRT71, TRNT1, CCL27, PSMB8, IFNB1, PIK3CA, TLR1,
CYP3A4, TLR9, CYBA
